negative regulation of lipopolysaccharide-mediated signaling pathway
Macaca mulatta, Gene Ontology annotations

Any process that stops, prevents, or reduces the frequency, rate or extent of signaling in response to detection of lipopolysaccharide.

Identifier: GO:0031665
Synonyms: down regulation of lipopolysaccharide-mediated signaling pathway; down-regulation of lipopolysaccharide-mediated signaling pathway; downregulation of lipopolysaccharide-mediated signaling pathway; negative regulation of lipopolysaccharide-mediated signalling pathway; negative regulation of LPS-mediated signaling pathway
Parent terms: is a negative regulation of response to biotic stimulus; is a negative regulation of signal transduction; is a regulation of lipopolysaccharide-mediated signaling pathway; is a negative regulation of response to external stimulus
Regulates: negatively regulates lipopolysaccharide-mediated signaling pathway
Child terms with annotated genes: tolerance induction to lipopolysaccharide (2)
Aspect: biological process
Evidence codes: IEA electronic annotation; ISS sequence or structural similarity

Genes annotated directly (2):
- NFKBIL1 (NFKB inhibitor like 1): involved in, IEA; ISS
- DEFB118 (defensin beta 118): involved in, IEA; ISS

Genes annotated directly: involved in, IEA (6):
- TRIB1 (tribbles pseudokinase 1)
- DEFB114 (defensin beta 114)
- PTPN6 (protein tyrosine phosphatase non-receptor type 6)
- LTF (lactotransferrin)
- LACRT (lacritin)
- CACTIN (cactin, spliceosome C complex subunit)

Further genes annotated to more specific terms (2):
- ACOD1 (aconitate decarboxylase 1)
- TNFAIP3 (TNF alpha induced protein 3)
